# pineal gland

Organism: Homo sapiens
Source: Harmonizome dataset Allen Brain Atlas Adult Human Brain Tissue Gene Expression Profiles
Set type: tissue
Association: gene-tissue associations by differential expression of gene across tissues
Measurement: gene expression by microarray

A small, cone-shaped organ in the brain of most vertebrates that secretes the hormone melatonin. (BRENDA Tissue and Enzyme Source Ontology, BTO_0001067)

High expression (1065):
SIAH3, LOC401127, H4C9, KLRB1, SUN3, KIF26A, SPEM2, OR5A2, PROC, PLG, ABO, VAMP4, ASIC1, PWAR5, HSFY1, OR9A2, TRIM61, LINC00847, LOC493754, CAMTA1, EIF4EBP2, GADD45B, SOX14, PAICS, BARX2,
CYP4Z2P, RNMT, SCARF2, LPIN2, TRIM66, CRKL, CHRNA5, SPATC1, ZNF705A, KRTAP4-3, SLC7A6, GREM2, MAMDC2, DDIT4, TTR, MAP3K1, RGMA, CTSK, SP5, ASIC4, PSD2, SRD5A2, B4GALNT4, ZNF827, GJB2,
ELFN2, DMBX1, MAT2A, FBP1, PIWIL2, TYR, FAM167A, STAP2, CST3, AQP6, SLC6A1, SNX27, PLK4, DMPK, PUS10, THAP9, GOLGA8J, TEX46, LMO7DN, MLXIPL, PLSCR5, MUM1, NHS, TSPYL4, INSYN1,
CCDC178, LOC338620, ZNF597, CRB2, PARP3, SNRK, HOXC4, SLC12A5, MED29, ZNF705D, NIPSNAP3B, IRX6, ZNF728, DDX43, SLITRK2, LOC646670, CCNT2, FAR2P1, GAD1, DNAJC18, FIBIN, LOC729722, LOC730110, RAB29, B4GALT6,
CHRDL2, ZNF853, NRARP, DRD5, LOC284825, SV2A, ANKDD1A, LPAR3, OSBPL11, CASC15, IGF1, GRIK5, OR2AK2, ROBO2, LOC339059, RNA28S5, GPR17, ADGRG2, COL11A1, LOC254028, KCNN4, VEGFA, NAV2, MFHAS1, RBBP4P1,
SYMPK, NAALAD2, RIMBP3, SLC6A11, HESX1, NLGN4Y, WDR55, LOC283788, ZNF56P, RHO, ZNF730, ZBTB14, TTC29, GATA3, KLHL7, STAT5A, PCDHB11, PCDH18, POU3F3, CERS1, ZNF826P, TDRG1, KLF15, MAB21L2, LFNG,
TNS3, TRIL, GPR132, ZNF85, TCEAL3, SDC4, KRTAP19-2, EOGT, EGFL6, NINJ1, LOC154761, FOXJ1, TP53, CRIPTO3, GLIS3, RAD54B, LHX9, INSL5, CD83, GALNT3, NEU4, LRRC37A3, ADCYAP1R1, EID1, CATSPERE,
FHIP2B, PCDH15, RERE, GJB6, HHIPL2, MXRA5, KCNJ13, KIRREL1, PABPC1L2A, RNF166, BOD1L1, GREM1, RASSF4, CCDC163, ZNF117, PSMA3-AS1, RNF180, OR2M2, FAM181B, WDR82, CTSH, XKR9, MAP3K8, LOC727799, CYP2C8,
PDLIM4, PBXIP1, POFUT3, THSD7A, RPE65, EEPD1, EPCIP, LOC729839, MARCHF2, OR4C15, LOC150519, MICALL2, CEBPD, IDE, LOC643387, LGR5, SAFB2, ZNF185, ZC3H12A, AFDN-DT, GRIP2, BTG2, ABAT, DCAF8L2, TXLNGY,
GRIK1, GTF2IRD1, GRM8, CPO, SLC4A9, SLC7A10, SLC12A4, CLIC6, SH2D4A, CHRM2, ZNF492, OR2L3, POGLUT3, SLC22A6, JUNB, KIT, TTC7A, HEPH, SETD4, ACADSB, DCLK2, PABPC1L2B, PLPP3, TRIM6, PTPN21,
PPIL1, SLC22A4, H2AZ2, VSTM2B, ING1, SLC16A4, EBF3, PCK1, ZNF438, SEPTIN7P2, IGIP, LOC729305, POU4F1, ANKRD30BP2, TNFSF4, SULT1C4, IL10RA, ARL2BP, CCL14, PRY2, SLC30A10, NUP50, IGSF3, SESN2, GNRHR,
ZNF714, ALG11, PARPBP, ODF2L, TMEM243, ZNF608, ANGEL1, ALDH4A1, MDN1, TASOR2, EYA2, DGLUCY, FOLR1, S100A3, TOGARAM2, LOC441666, BPNT2, TFCP2L1, NEK9, AMZ2P1, TOB1, SLC13A4, CNTNAP3P2, TNIK, LEF1-AS1,
CRABP1, EDNRB, SIGLEC8, KIAA1143, ZNF208, SAV1, CRYBG1, USP54, GRTP1, TRIM63, TNFAIP2, GAN, LOC730234, LRIG1, LOC728613, MYF6, MARF1, CTDSP1, DEFA3, MIR646HG, ZBTB43, CACNA1D, TRIM14, FGFR3, DYNLT5,
CEP112, APLP2, DAG1, CFAP126, CCDC91, ROBO3, C20orf144, SPEF2, FMO3, CADM2, MINAR2, TRAF7, CAMSAP2, HEXIM1, HOXC5, DDX24, TSPAN12, GOLGA2P3Y, LMO1, LEF1, LRATD2, LRRC37A16P, GRIN3B, CMTR1, LOC401357,
KIZ, DEAF1, SLC16A14, GRID1, MPHOSPH8, PAX7, PLA2G5, ZNF880, PLAC4, CDR2, ZNF507, ZNF799, SEMA3E, CUL3, GIGYF2, IST1, TUBGCP3, UPK3B, ALK, SNX33, DHX57, ACSS1, ZNF496, CEACAM7, NDRG2,
LDLR, GLUL, ALDH5A1, NFKBIA, HIP1R, CCDC157, LOC642441, SMOC1, LOC284926, RBM19, F5, DEF6, SLC39A12, SPC25, ASRGL1, KATNAL2, SOX2, SPAG8, RAPGEF3, SUPT16H, GAREM2, HILPDA, FGF2, TSPAN11, MSL1,
ZNF141, VAMP8, LIG4, PCDHB6, LOC646050, ANKRD11, RHOXF1, ZNF66, CNNM2, CICP22, TCEAL2, ESM1, ZNF595, ITSN1, C10orf105, UBR2, RGS1, ZNF486, FOXP2, NWD1, ZNF254, SPPL2C, PBRM1, APOLD1, ULK4P3,
FRAT2, C2orf76, INPPL1, NPPB, SERPINE2, VAPB, EGFR, MEGF10, LRRC43, KLHL24, OR2L13, SNHG14, UBC, SPX, ZNF43, KLRC4, ZNF100, EFHB, FMO1, PPP1R26, SHLD2, GOLGA8O, TMEM196, SOX11, ZKSCAN2,
LPAR4, FBXL21P, HES1, BCKDHB, LRG1, FCRLB, CSRNP1, CRIPAK, ANKRD35, BTN3A3, ALKAL1, NAA50, LOX, MTND4P12, CHST14, ZNF675, ARHGEF17, MIR17HG, AXIN2, NOD1, PTPN11, HMCN1, LOC100130256, MOGAT2, TFAP2A,
LRFN5, NUP93, COQ10B, DNAJC11, INTS7, SOCS4, CCDC14, OTX2, CDKN2A-AS1, FZD1, CYSLTR2, LUM, OR5B17, ZEB1, PRO2012, ANTXR1, AFG1L, DNAI4, ZNF295-AS1, L3MBTL3, ASAP2, PCDHB7, CFAP70, MCL1, DZIP1,
FRAT1, SKA3, TRIM23, KCTD15, CFAP43, TMEM41B, KIF7, MATCAP2, TGIF1, PALM2AKAP2, KLHL5, POU3F2, CPED1, PMS2P1, ADGRA3, ABCC9, BAGE4, PIAS2, SRSF2, LOC100289350, DPY19L2P4, MCC, USP9Y, USP24, FBXL17,
TNRC6A, DPP7, NXNL2, MGC12916, LOC643923, SCD5, PCDHB8, CYP4F11, CDC25A, FOXD4L4, TP53BP2, ZFHX4, F11, RABL3, SUFU, SLC37A3, ITGB5, C2orf72, JUND, PPBP, AARS2, ACBD7, ZNF138, GFAP, P2RY2,
ENDOU, AKIP1, SLC25A35, MT1M, DRC11, AQP5, KRTAP4-4, CFAP418, HEY1, TDRD5, ELMOD1, LHFPL4, MXD1, ELFN1, ZNF311, SNRNP70, AKR1C3, TEKT3, FZD2, SREBF1, PPIL3, PRSS12, TLR6, PRODH, ZNF726,
GBA3, DDR2, NT5C2, INTS2, ZNF275, LMAN1, WNT3, MAPK4, MAP2, GAD2, UNC119B, LIF, PTPRZ1, ZNF99, NDUFA5, PAMR1, GATA2, NOD2, LOC100129034, TMEM248, SCARNA17, IQCF2, MOGAT1, NYAP2, WNT5B,
CACHD1, ZNF565, CHD1L, PAIP2B, PMP2, ALX3, TCEA3, GRAMD2B, LOC151174, GNA12, KLRC3, ZNF462, KLF12, VASH2, C15orf62, ATP1A2, COL19A1, AIFM3, LOC441052, HOXD9, ABHD15, UBE2Q2P1, TRPS1, CD79A, WDFY1,
TMEM215, MEIS3P1, ZNF737, LOC100289058, NGRN, ZFAND5, BHLHE40, AMD1, PAM, LHFPL2, ANKRD55, WLS, DNAJB1, B4GALT4, PEBP4, CWC22, GOLT1B, LOC441124, TET2, ATRX, AGMO, DENND5A, BBOX1, MGC24103, XPO6,
INSM2, ARHGAP5, PLAUR, PFKFB3, FLVCR1-DT, GASK1B, MPEG1, SCN7A, RPL23AP7, SNTA1, PXDC1, BCAR3, ANKRD20A12P, CLDN22, CCDC170, RUNX2, OR4A47, LYPD6, AHCYL1, CASK, HS3ST3B1, PDPN, ADCY8, ANKRD20A11P, ANKRD42,
RHBDL3, JUN, ADAM28, PHKA1, GLTPD2, IL1R1, TCEAL6, USP18, AIDA, PROM1, GRM7, THSD7B, TNKS, CASS4, HERC3, ITGB3, ATP1B2, PREX2, OR1D2, ITGB2, PRKY, PRSS36, TCAF2, SRGAP1, F2RL2,
MT1L, ZMYM4, DNAJC9, TRIM49B, ABTB3, KIF4A, STRADA, ERBIN, MIA3, GNPTG, LOC90246, GALNT14, HERC2P2, LRP4, ULK4, TSHZ2, ANKRD20A3P, ANKFN1, RFX4, PRDM16, MRTO4, CCL27, MT1A, CPAMD8, DYNC2H1,
LINC01001, DCAF17, HSD17B7, VSIG4, ATAD2, SLC2A3P1, SLC43A3, NBPF8, MTREX, PHF21B, RPS6KA6, CCDC126, TBC1D8B, LRCH2, ATG9B, FOS, LRP5L, MAPK6, GPRC5D, PSMA4, CAPSL, BAGE3, NDNF, CFAP91, GSPT1,
HBS1L, PCOLCE2, PLEKHA7, PALS1, PTPRN2, YAP1, DRC3, MDFIC, AMER1, KLHL1, RCL1, ZNF483, CPEB2, SHOX2, TRHR, EZR, EIF3CL, NCR2, FAM169A, LCE1C, EFNA2, EEF1A1P24, DYTN, SLC15A2, UBE2H,
DDX3X, AFDN, ID4, LOC440792, AVPR1A, PGAM4, BEND6, LRRC9, SMAD9, DDX11L5, SREK1, GLG1, B3GALT5-AS1, FOXO1, DRAM1, ZC3HC1, PHYHD1, F3, ZNF626, EPHA10, OSBPL6, LOC389607, UBAP1, SLC23A2, HSF2BP,
DUS1L, RAB13, BRD7P3, PPARG, TNFAIP6, SMG1P2, CCDC39, HOXB6, STK32B, TBC1D30, FAM120B, CTAGE9, SUMF2, CSGALNACT2, C18orf54, C4orf36, ABCA9, JDP2, CBR4, LYPD6B, KCNQ1, NLRP2, SLC7A11, ARHGAP42, PXDN,
NEDD1, ACADM, ZNF429, AKR1C1, ENKUR, THADA, SOHLH2, IL6R, NADSYN1, HSPA4L, EIF3A, TMEM200C, COL6A2, HSD17B7P2, GOLIM4, WDR49, KRTAP5-7, EBP, DLEC1, PRPF18, SACM1L, FBN1, AP5M1, PYROXD2, ANKRD20A13P,
PCP4L1, MRPL34, SLC22A13, EFEMP1, GALNTL6, KIF24, ZNF733P, BRWD1, SYNDIG1L, OGFRL1, SYNPR, ACP6, ZNF713, ITGB4, SIK1, MT1E, SCAND3, NTSR1, RTEL1, TSNARE1, KDM5D, NPPC, TCHH, PCDHGA1, POM121B,
CADPS, IL18R1, ATP13A4, BLTP3A, CCR7, LUZP2, CCDC9B, CHRM4, LOC100289026, PDE4B, PARVG, GXYLT1, FAM157A, CD247, SIDT2, BCOR, OMA1, RBM20, AMACR, TCF7L2, SLC2A3, PPIG, AIRIM, UBR5, DDX23,
ESYT2, MASP1, ISM1, IFT54, HOMEZ, FADS1, KLRC1, HAS1, SGCZ, ZNF577, PCDHB12, EPB41L4B, CCIN, IER3, POM121L9P, ZNF962P, RNFT2, ABCC4, TIMP3, MRC1, MALAT1, FLJ43681, FCHSD2, HSPA6, RAB31,
PMEPA1, ODAD4, ZNF676, DSP, WDR45B, CST5, PBX4, HTATSF1, MTHFD2L, ONECUT1, OR2AT4, CYTH1, FXYD3, SLC35D1, MEIS2, HACD3, IWS1, PRKX, KRTAP5-8, CDV3, SILC1, ANKRD20A9P, ANOS1, TADA3, CREBL2,
RND2, TWNK, ACKR5, MIR663AHG, AK8, NALF1, RFPL1, SLC26A11, RCC1L, CAPS, RESP18, SOX9, SLC25A33, MCF2, LRRC34, FIGN, HS6ST2, PRKD1, KMT2C, TP53INP2, TCERG1, BCL3, CZIB, KRIT1, TCEANC2,
COL28A1, PRR5-ARHGAP8, SLED1, DDA1, ANKRD20A8P, SLC6A19, GAPVD1, RBM12B, AQP4, TIGD7, CTRB1, OR13C5, ATPSCKMT, CD93, CPE, C17orf67, PITPNC1, ZBED10P, GJA1, NR4A3, LOC728743, TXNRD1, IL20RA, GAS2L2, LPCAT1,
ZC3H11A, SLC14A1, HNRNPF, RIOK3, CTNNA1, FAM76A, TAF3, CRCT1, NLGN4X, LINC00265, HDGFL1, HYDIN, ANKRD37, ERICH4, GAR1, LRCH4, TTTY3B, CC2D2A, BMP3, DIRC1, DAPK2, MC3R, LOC100131170, ADM, ZNF223,
DCC, YES1, EN1, ATF3, SLC7A5, TBCEL, SWSAP1, ELAC2, AMMECR1L, UBXN4, INSYN2B, PJA2, PGPEP1L, CDH8, PSME3IP1, ZNF518B, IL17RA, BDH2, CHM, CRIM1, GUSBP1, B3GLCT, SERBP1, ARMCX4, H3C10,
LDLRAD2, PUM1, IGFN1, UBE2E1, PBX3, GLUD1, NCKAP1L, ZNF708, LOC494141, UPF3A, SCP2, CSMD3, ENAH, WDR91, GREB1

Low expression (530):
NUP35, FAM222A-AS1, SNRPC, LOC400684, GH1, TRAFD1, ZNF101, IL20RB, BHLHA15, LCN8, EPB42, CISH, CCDC71, PFN1, ZNF37A, SPATA24, G6PD, MARVELD2, CRNN, OR6N2, ANKLE1, RAB38, CFAP97D1, SPATC1L, MYCBPAP,
PRLH, NUTM2E, CSAG3, RNF151, ZNF559, DLL4, TMEM89, SGCA, NPC1L1, CSF2RB, KIR3DL3, SPATA1, DRC5, TMPRSS9, MRGPRE, PFN3, NAIP, PRM1, ACTL9, TYSND1, ITGB3BP, TNFSF13B, TCEAL8, GJA10, GPS2,
CASP12, TMIGD2, VWA5B1, SLC26A1, ZNF324B, BPIFB3, XPNPEP2, ZNF668, MAGEA8, OR8B3, RLN2, KCTD13, CYP1B1-AS1, PXMP4, PLA2G2D, ADISSP, PADI4, OR1K1, OR2A5, CYP2F1, TINAG, FOXE3, TSTD3P, POLR2J, B4GALNT3,
PAX8, ARMS2, HPSE, ALDOB, TRIM40, LOC338667, OR9Q1, PCOTH, CHRNG, NOP14-AS1, HLA-L, CASP14, NKIRAS2, CPN1, PTGER1, ADIG, OPN1SW, LAIR2, FFAR2, NAA80, LYSET, RGP1, ELOVL3, APOC4, SLC1A5,
KY, ZFP28, EDDM3A, AQP3, ESPNL, VAX1, CMKLR2, SPATA31G1, FLT4, TRIM46, CCDC61, PROSER3, ZNF16, LOC100287728, CUTALP, ADM5, SLC36A3, SFTPB, DNAAF3, ATP4A, MAGEC1, SMPD2, KRTAP19-7, RRP7BP, PRSS57,
CALHM2, LOC388849, PSCA, GSTA5, GPBAR1, RBP2, ZNF408, SPATA31C1, BIN3-IT1, ACP2, LOC100129478, ZDHHC12, CDK3, DGKQ, FFAR3, GTF2H3, TFR2, SNAP29, LINC00619, SLC30A2, RPUSD1, ERCC1, BGN, FSCN2, RPS26,
FCN1, LRTM3, CD2, TG, EIF4EBP1, HFE, ANKRD13B, MYRFL, PRDM10-DT, RARRES1, KNCN, MUL1, GOSR2, MRPS34, TMEM150B, TZMP1, LINC01114, KRTAP19-4, CHAC2, LOC100287049, SLC10A1, DCUN1D5, ACSBG2, SNORD14E, OSGIN1,
EMC8, GRPR, CYAT1, DRD3, TMEM209, VPS25, OR10Q1, SLC36A2, VIL1, CDK10, TFPI2, DHRS4L2, RHBG, OR10G3, DBF4B, CT55, FDXR, OR5B21, HUS1B, BAX, KLHL30, IL18BP, ALOX15, SCIMP, RDH13,
TMEM14EP, IGFL2, TEX101, OR2B2, LGALS4, FEV, OR8U9, PKP1, MEGF6, BORCS8-MEF2B, GRXCR2, PNKP, MEAK7, DPP4, NAT8B, LCK, SPIC, LINC00926, EDN1, KRT14, HOXC11, LAGE3, NPVF, SFN, ADORA2A,
NDP, KRTAP12-1, CD3G, FGA, RASSF3, VWA7, MRPS23, GJB5, HCCAT5, KRTAP10-7, CSAG1, LINC02694, PIK3CG, MRPS10, CNGA1, C10orf95, C14orf93, CCNB2, TEDC1, PCDHAC1, PRAP1, CYP4A11, CNOT12, POFUT1, GHRLOS,
VPS18, NLRP6, JMJD4, C4BPB, TRAIP, SLC46A2, ISLR, FOXN1, FOXC2, ZNF428, TSSC4, CDC16, OR13C4, TMEM52, C16orf82, MNX1, CHRNA9, OR51A7, OR4D6, LOC441528, NOC4L, TTTY4B, TSPAN17, VSTM1, LY6D,
OR10H1, BTD, SYCN, HOXD11, FGF5, UBD, WNT8A, LOC283683, CHMP4C, LOC391322, DPM2, TSPAN31, MYEOV, C1QL3, PRG3, HDHD5, UBIAD1, GDF6, HSPB7, ASB9, KRT83, MIR1-1HG, TAMM41, RREB1, FOXI3,
MUCL1, BTNL10P, LINC00205, SFXN2, LINC00921, EZHIP, KRTAP21-2, KDF1, NPHS1, PPP4C, CLPS, GFOD2, WDR86-AS1, KRT39, LCE3B, SOAT2, GAPDHS, LOC100288570, TMEM115, BOLA1, CYP2D7, LRRC72, KCNJ15, WRAP53, OR1E2,
POLR1B, RNF7, ALPL, GP1BA, ST14, DUSP3, PEX6, DNASE1L1, DBNL, ARVP6125, SELE, PDE1A, FXYD5, SERPINF2, LOC440292, INO80E, RPL39L, HOXB4, SCNN1B, ACOT8, OTOP2, LOC100289143, OR6X1, TMEM234, VCF1,
PPDPF, CNR2, FAM217A, PYM1, OR10C1, TPX2, FAM30A, ZNF687, DYNAP, CLCF1, LOC100287015, HSBP1, EXOSC9, MATN1, KRTAP26-1, OR5T2, IL7R, DUSP5P1, MISP, LRRC37A17P, LY86-AS1, LINC00261, TSGA13, MRPL39, IFI6,
GANAB, MRPL11, LOC79999, NAIF1, TTTY6B, PROX2, PLAC8L1, PAX8-AS1, NDUFB2-AS1, CARD16, PSMA6, FERMT3, DLK2, ZNF524, PSMB9, SUOX, ZNF598, GPX2, LINC02870, ESRP2, FAABTP, TNFRSF11A, GPHB5, SCUBE1, TOP3B,
PFN1P2, CD244, OR6C2, NDUFB3, ADGRF5P1, PLN, MYO1A, NFRKB, RAD51, RBPJL, TTLL2, DEFB130A, CHMP3, CD3E, DLX5, CST7, TNP2, TRAPPC5, MIEF2, PSMB3, SH2D6, SSNA1, PRSS53, SECTM1, NTF3,
NOBOX, SIGLEC14, PRM3, OR13J1, PPM1F, RSPH10B, TRAPPC1, USF1, CD177, NAA10, SPRYD4, RTP2, DCAF13P3, OBSCN-AS1, LINC01547, LOC284072, TGIF2, NDUFB11, TEKTIP1, BCS1L, LOC729141, CLDN7, TRIM69, TSPAN32, PGLS,
SLC7A3, LOC100130700, TNNT3, ALOX12B, INHA, SCYL2, ZNF702P, CCDC13, LOC284009, PEAR1, SULT1C2, SPINK9, F10, IL36A, CLMP, TMED9, ZGRF1, SCML2, LOC100133315, SLC19A4P, FDXACB1, PTK2B, OR2C1, MEF2D, TPD52L2,
CA7, GGN, CHRND, ACTL7A, FUT5, LRRC14, LINC00938, SF3B6, OXLD1, ASB15, STARD5, VWA2, OR5K3, TLR9, OR51G2, KCNJ1, TSFM, FAAH, DEFA5, PRR22, OR6N1, EIF2B3, RAB1B, RCVRN, LRRC66,
ALG3, CCNP, GZMB, WFIKKN1, KIF12, RNASEH2A, ST6GALNAC4, CHIT1, GSC2, DUSP13B, FGFBP2, LRWD1, RSPO1, THPO, LRRC57, DUXA, RPP25L, CYB5R5, PCDHA13, OTUB2, PNPLA7, CCND3, MRPL54, SHH, OC90,
SNRPCP2, UBE2C, PAOX, LRFN1, AP1M2
